Meckel Diverticulum
Homo sapiens, Enrichr library GeDiPNet 2023

Set type: genes associated with a disease
Resource: http://gedipnet.bicnirrh.res.in/

Genes (59):
UPF3B, RAB39B, FGFR1, BRIP1, STEEP1, ERCC4, FANCD2, FANCM, ZNF711, USP27X, SLX4, MID2, SYP, AGTR2, IQSEC2, DMD, MECP2, RAD51, TSPAN7, FANCI, CNKSR2, PALB2, FANCF, FOXF1, RPS6KA3,
ZNF41, FANCA, FANCL, ARX, PAK3, USP9X, GPC4, ZNF81, PTCHD1, SLC9A7, HCFC1, UBE2T, RAD51C, MED12, ARHGEF6, FANCB, IL1RAPL1, GDI1, CLCN4, FANCC, ALG13, FANCE, FANCG, MAD2L2, RFWD3,
BRCA1, ACSL4, DLG3, FTSJ1, BRCA2, GPC3, FRMPD4, XRCC2, RBM8A
